MP_ABNORMAL_LEAN_BODY_MASS
Mus musculus, MSigDB 2026.2.Mm, Mammalian Phenotype Ontology

anomaly in the amount of the fat-free physical bulk or volume of the body including all its components except adipose tissue

Exact source: MP:0003959

Members (798):
Helq, Zfp30, Slc25a30, Lncpint, Lepr, Ces5a, Eif3f, Prc1, Gpr55, Tmem129, Ptpn14, Ap1g1, Prpf31, Lep, Msi2, Sertad2, Rab3ip, Igf2bp2, Pcna, Afg1l, Ube4a, Dscc1, Brat1, Ydjc, Stk10,
Flnb, Osr1, 2510009E07Rik, Vipr2, Prelid2, Zhx3, Rdm1, Vdr, Smc3, Prr5, Oaf, Tff1, Herc2, Hmgn1, Zfp462, Ly86, Dnd1, Kremen1, Rbms1, Ino80d, Tmem72, Tex261, Nsun2, Rreb1, Tmem125,
Stim1, Trappc10, Fkbp5, Thoc1, Resp18, Agpat4, Sppl2b, Pdyn, Arid4b, Fancl, Tnfsf11, Cd300lg, Cdh23, Foxp1, C3ar1, Preb, Tg, Tfap4, Ilrun, Tfeb, Tmtc2, Lst1, Fos, Lrrc41, Mical2,
Id2, Cep89, Syt1, Dclk2, Clrn2, Kbtbd8, Mturn, Natd1, Dmxl2, Hdgfl3, Tle4, Secisbp2l, Zfp593, Cntnap5a, Emc3, Fnbp1l, Dennd5b, Rasgrf1, Ccdc28a, Gulo, Ldlr, Trappc9, Stx16, Naa10, Elmod2,
Fastkd3, Iqsec3, Rcan1, Nhlh2, Arl4d, Ap4e1, Rlbp1, Miga2, Cnot6l, Cacna2d2, Eomes, Minar2, Syk, Trex1, Aqp3, Herc1, Bzw2, A430005L14Rik, Ppp2r5c, Nrxn2, H2-M5, Prmt7, Trim29, Immp2l, Lyrm2,
Sag, Pcsk5, Rbm45, Il1r1, Fgf13, Dgkd, Cystm1, Dcun1d3, Hspg2, Gh, Cep112, Tmem18, Heca, Tram1, Duoxa2, Itch, Trim39, Nucks1, Scube3, Bud13, Zc3hc1, Tmsb10, Nup37, Stau2, Dlgap4,
Plb1, Fnip1, Camk1, Prss48, Mgme1, Smagp, Arhgap21, Asnsd1, Pigf, Aqp1, Slc51b, Tm2d3, Peds1, Tmem161b, Gzf1, Flt3, Mlx, Nxnl2, Efr3b, Dbn1, Cavin1, Sh3kbp1, Gsto1, Tspan9, Baz2b,
Calm1, Rab8a, Gnrh1, Zbtb45, Dhx40, Vps13b, Htr2b, Dusp3, Arl10, Cdipt, Notum, Acbd5, Cdc42ep5, Fgf21, Tnfsf18, Shisa7, Ldaf1, Zfp84, Myoz1, Lrrn3, Selenop, Cnot4, Synm, Slc40a1, Vsig4,
Bhmt, Nmur2, Ech1, Pitpnc1, Dact3, Cyp27a1, Tulp3, Mstn, Plcb4, Rrm2b, Umod, Mmaa, Snx11, Gdap2, Dipk1a, Clpp, Dnajc14, Stra6, Pcm1, Aars1, Cyth3, Dpp9, Slc29a3, Pdcd6ip, Mc3r,
Tsn, Ptpn2, Pcif1, Xrcc5, Auts2, Rrbp1, Dnai2, Ism1, Dnaaf5, Rhot2, Pfkp, Samt4, Atl2, Emx1, Wrap53, Rtkn, Chsy3, Crlf3, Tcf20, Pnlip, Hmgcs2, Fshr, Adcy3, Emc8, Ltbp3,
Cyb561, Kcnab2, Mpzl3, Arhgef10l, Aldh3b1, Aadacl4, Npy5r, Trip13, Timm21, Slc25a15, Cisd2, Syne2, Mfsd2a, Zfp202, Ogdh, Adgra1, Snap47, Zbtb16, Bicral, Ntrk2, Ptprd, Dpf1, Mchr1, Pttg1ip, Ankrd9,
Fyn, Kbtbd2, Slc25a25, Scp2, Tenm4, Selenoh, Ghrhr, Hkdc1, Hgsnat, Arv1, Adora1, Zdhhc16, Kiss1r, Scn11a, Bcat2, Bbx, Adpgk, Il31ra, 4930591A17Rik, Gpld1, Grik4, Dmd, Foxn4, Atp6v0b, Swt1,
Gabra2, Tmem163, Slc30a7, Cd14, M1ap, Ccnd2, Col1a1, Usp38, Ttc7, Pik3c2a, Lonp1, Elk4, Ap1g2, Upb1, Lmod1, Mcmbp, Fbn1, Alkbh7, Xxylt1, Sparc, Zbtb43, Hspbap1, Mib2, Ifitm1, Zfp92,
Slc7a7, Chd7, Npepps, Slc6a19, Pitx3, Eif1ad, Fcrl2, Cd300ld2, Rufy1, Mylk4, Fto, Arap1, Usp13, Tnks, Agpat5, Erap1, Elmod1, Rspo1, Ehf, Fut4, Ddx17, Elovl6, Abcc8, Dll1, Irgm1,
Kti12, Krtap17-1, Gpr22, Megf6, Ace2, Dlg4, Ube2d3, Gpr21, Alg8, Alg13, Rab28, Ints12, Nfkb1, Copb2, Dnajc10, Abcb11, Cyp17a1, Topors, Gnl1, Vgf, Spink14, Rbpms2, Ddr2, Mpv17l2, Usp33,
Gabrg3, Atp8b4, Cep19, Adipor2, Pth1r, Dop1b, Ensa, Carhsp1, Gpr65, Fndc9, Slc38a10, Dnajc19, Ghrh, 4930447C04Rik, Zranb1, Mir92b, Gsk3a, Rabl6, C4b, Grb10, 2210408I21Rik, H6pd, Atpaf1, Eif4g1, Htr1b,
Faf1, Padi3, C1rl, Mysm1, Pde1a, Itgae, Enam, Phkb, Cmtr2, Mamld1, Tmem115, Cobll1, Peli1, Has3, Gimap6, Gt(ROSA)26Sor, Bscl2, Commd3, Nrxn1, Ptchd1, Kmt2e, Syce2, Polb, Prkch, Mindy2,
Dus2, Lingo2, Mcidas, Lpin1, Gpr45, Iqcb1, Mettl18, Ush1c, Hsf5, Kat14, Gpr107, Leap2, Gng13, Rgs9, Osbpl11, Rhobtb3, F2, Prdm10, Mrap2, Irag1, Acyp1, Zfp52, Grik1, Phlpp1, Zfp467,
Tmem42, Rwdd2a, Ccdc122, Grm3, Ttbk1, Gda, Gkn2, Mmp20, Dicer1, Chchd3, Timm50, Klhl42, Vkorc1l1, Alpk2, Pfas, Adprs, Pxylp1, Ptx4, Plin1, Pde8a, Clcnkb, Otp, Mlec, Izumo1r, Kash5,
Ghr, Dusp26, Mboat7, Cibar1, Rab23, Elmo1, Ppp2r2a, Ddhd1, Rrp36, Sel1l2, Ccdc127, Dus1l, Mrpl3, Ncoa1, Serinc1, Fahd2a, Arsj, Gpr82, Abhd16a, Myo6, Ninj2, Slco4c1, Selenok, Greb1l, Zswim1,
Gmds, Adam32, Ppa1, Usp42, Ehmt1, Ube2j1, Prdm14, Elovl5, Pamr1, C1qtnf9, Sik1, Cbl, Oprm1, Cdk5rap2, Usp31, Slc24a3, Orc1, Med23, Gnas, Ccny, Foxp2, Fgf10, Pfkm, Sun1, Ctdspl2,
Slc15a1, Zbed6, Ap1ar, Nbea, Tial1, Xylb, Mcu, Map7d1, Snn, Ppp1r3g, Ark2n, Micu3, Vps25, Zfp629, Ndufa10, Galnt18, Grin2d, Tmem108, Zfp746, Pde10a, Cdv3, Agrp, Ostm1, Shtn1, Acot11,
Osbpl3, Mettl24, Tat, Uhrf2, Alkal2, Phf20l1, Camk1d, Tbc1d1, Tbc1d7, Spn, Pfdn5, Degs1, Nexmif, Dazap1, Trpa1, Aspm, Cyba, Maf1, Bnip2, Ncbp3, Gpr15, Rps9, Acsl3, Uchl1, Dguok,
Mthfd2l, Gngt2, Sergef, Scamp5, Prdm4, Ogt, Dynlrb2, Pias2, Pdxp, Slc3a1, Sms, Esrra, Atp6ap2, Atp5f1a, Acss3, Akap9, Ssbp2, Shh, Creb3, Pcdh18, Col11a2, Leprot, Ttll1, Pik3ca, Apmap,
Tcf7l2, Glp1r, Inpp5a, Agl, Pxk, Myl3, Fam120a, Nfic, Gprc6a, Edem1, Coq2, Dhx57, Skap1, Cox7a2, Htr2c, Ankrd26, Cdh10, Cnot7, Scarb2, Cd27, Tpgs2, Pbx3, Dppa1, Aif1, Sec61a1,
Jkamp, Reg3d, Kcnb1, Sgms1, Pappa, Atg4b, Cpap, Neurl4, Stim2, Mc4r, Akt1, Dnase1l2, Slc6a8, Snap25, Atp6v1d, Spidr, Pdia6, Mars2, Marveld3, Papola, Retreg3, Csmd3, Ptp4a2, Plaat3, Plac9,
Tmem248, Ppard, Gmeb2, Ythdc2, 3425401B19Rik, Pcyox1l, Mrps22, Pcx, Lmod3, Cox4i2, Kcne1, Fbf1, Epb41l1, Stag3, Cidec, Inpp1, Vil1, Tbl1xr1, Scg5, Card14, Cygb, Tars3, Cimip2c, Pparg, Cfap47,
Gcgr, Slc13a5, Ppargc1a, Smc6, Nans, Klf15, Dock9, Pnisr, Hmgxb4, Klhl22, E2f3, Npy6r, Becn1, Sik3, Cdh19, Snap29, Zcchc2, Agbl1, Gpatch4, Clec3a, Fam161a, Sox8, Spp1, Phf6, Tifab,
Fndc3a, Usp22, Chn1, Cnep1r1, Cdc27, Gdf15, Abcd3, Adora2a, Cbx6, Dlk1, Fadd, Ckb, Nutm1, Fst, Nadk, Dpp8, Mras, Ndufs3, Ceacam2, Sun2, Erlin1, Atp8b1, Magel2, Ccdc198, Peak1,
G0s2, Rabl2, Cyp19a1, Exoc3, Tsga13, Twist1, Jmjd4, F7, Cbx4, Rbm22, Acot13, Hhatl, Rnf10, Tgm6, Gmps, Ssh2, Map3k1, Tmco6, Fam163a, C1qtnf2, Ptpn11, Tmem260, Edrf1, Sst, Pum2,
Usp19, Tceal1, Bbs2, Ptgr1, Gna14, Mtor, Pnliprp1, Lcorl, Gpr39, Pyy, Acsl4, Mcph1, Sppl3, Sox21, G2e3, Cand2, Thsd7a, Lrrk1, Hmgb1, Epb41l5, Fam81b, Dcaf15, Dmp1, Usp15, C9orf72,
Dnmt3a, Ror2, Fbxl3, Camsap3, Negr1, Ube2j2, Bbs5, Mir129-2, Ppp1r11, Rusc1, Mitd1, Gm94, Gnptab, Acrv1, Slc6a4, Nup205, Mid1, Erp44, AU040320, Nudt6, Ddx10, Cnih1, Rsbn1
